Gene set: PMC9838129-JEV2-11-12272-s004.xlsx-All Proteins In KIT-EVs-Unnamed 9 KIT
Species: Homo sapiens
Database: Enrichr library Rummagene kinases
Study: PMC9838129
Set type: gene sets mined from supplementary tables of open-access papers
Resource: https://rummagene.com/

Genes (124):
CDK1, CAPG, ITGA2B, UBC, PSMA5, PTPN6, VANGL1, ARPC4, FCGR2B, LAT, STMN1, CD33, DOCK10, CSK, ADGRE5, UBE2N, SNX9, PTP4A1, ACTG1, L1CAM, IL1RAP, ARF1, RACK1, GPX4, OSTF1,
NSFL1C, PNP, ANPEP, NECTIN2, SCARB1, APEH, NME1, SYK, UBE2NL, MYO1F, TMC8, FMNL1, CAPN1, OAS2, AARS1, VPS25, AFDN, SPART, PYCARD, GARS1, GLOD4, LAT2, BIN2, PLEKHO1, TXNIP,
CDCA3, MYL12A, NUDC, ENDOD1, LRP4, PHACTR4, PITPNB, SIGLEC6, GLUL, PDAP1, ARF3, MYO1C, FAH, TESC, PEPD, NARS1, CACNA2D2, HPGD, PROCR, GSS, BTK, TXN, SH3KBP1, NF2, RASAL3,
PLCB2, FCGR2C, ENPP3, DPP3, ADGRE2, GRB2, SEPTIN11, PAK1, WAS, MVB12B, CALM1, ARHGDIB, AHNAK, NIBAN2, FDPS, FCGR2A, TRPV2, FYB1, DBI, RAB32, IQGAP2, SH2D3C, CD84, SEPTIN2, SNX2,
SNAP29, WIPF1, ARF6, PALM2AKAP2, ARHGEF1, SPN, TARS1, EPB41L1, DOCK11, RANBP1, PLXND1, CD55, HCLS1, ARHGAP25, SNX5, GGT5, NIBAN1, SIRPA, EFNB1, MYL12B, TYMS, ARHGAP18, CIB1, PLAUR
